# MP_ABSENT_FRONTAL_BONE

Organism: Mus musculus
Source: MSigDB 2026.2.Mm, Mammalian Phenotype Ontology

absence of the bone forming the forehead and roof of the eye orbit

Members (7):
- Foxc1 (forkhead box C1)
- Gtf2ird1 (general transcription factor II I repeat domain-containing 1)
- Hspg2 (perlecan (heparan sulfate proteoglycan 2))
- Ski (ski proto-oncogene)
- Sp8 (trans-acting transcription factor 8)
- Tcof1 (treacle ribosome biogenesis factor 1)
- Wdr19 (WD repeat domain 19)

Exact source: MP:0004376
